Gene set: PMC8755441-mmc3.xlsx-IRF7-Up-Symbol
Species: Homo sapiens
Database: Enrichr library Rummagene signatures
Study: PMC8755441
Set type: gene sets mined from supplementary tables of open-access papers
Resource: https://rummagene.com/

Labelled up (318):
B4GALNT1, ASB9, SLC22A8, HPN, PREX2, GRIP1, TMEM45A, CRACR2B, TFCP2L1, SPATA16, MSS51, ARMCX1, PCLO, RIPK4, SDK1, ADAMTS5, CHRM1, ZFYVE28, FBXO15, NNAT, ADAMTS14, CD5L, SLC27A2, CACNG4, ANKMY1,
CD53, IL18R1, ELOVL3, CHST15, WSCD2, AFAP1L2, PSG4, XKR5, PLEKHG1, SEMA4G, KCNN1, OLFM1, BSN, MYBPC3, LRG1, TMEM229A, ABCC2, PERP, THSD4, TIMP4, CXCR3, COL4A3, HCN3, FUT4, SLC17A4,
CEACAM6, HMCN1, TMEM82, ANPEP, VCAM1, NPY2R, LRRC25, IRF7, PPP4R4, SPTLC3, ITGB4, GIPC2, CDYL2, TLR4, ASPNAT, ATP13A5, RIMS3, DRC12, SOD2, EPS8L2, PGLYRP4, ANK1, MGAT3, PDZK1P1, STOM,
MYLIP, AGXT2, DOCK8, FABP3, BNC1, SULT2B1, SLC13A2, PSG6, ZC4H2, PRRX2, ZNF688, MX1, PSG1, GDF3, CDHR5, SORD, TCEA3, HNF4G, APOB, SLC4A5, PSG7, C1QTNF12, EXPH5, SEMA5B, NCF4,
DCN, NPL, ALOX15, EBF1, CLSTN3, CEACAM7, TLX3, PSG8, SERPINA6, EMID1, ROR1, PDCD1LG2, CFAP263, GPR132, ODAD2, LIN7A, ACOX2, AMN, PPARGC1A, STON1-GTF2A1L, PPP1R14D, STON1, CA12, PM20D1, EPHA1,
MAGEH1, ASS1, ARMCX4, CD274, EPPK1, ABLIM2, GRAMD1C, HCK, SLC6A19, PDZK1, PIGZ, STK26, HSD11B2, GNG11, PSG3, CEACAM5, GLDC, STAC, ELFN1, HENMT1, PAPPA, GEM, SHTN1, LGALS2, KCNF1,
GPR146, PIWIL4, PSG9, CARMIL3, ADAP2, PIK3AP1, ISM1, LUM, SUSD2, ADGRF1, GAL3ST1, SH2D7, CEACAM1, UNC13B, KATNAL2, SLC34A1, ENTPD1, HTATIP2, FAM162B, CNTFR, SLC6A1, WDR72, XIRP2, GLB1L3, CRYM,
B4GALNT4, IFIH1, GYPC, MX2, MFAP2, CNTD1, SLC4A4, CXXC1, KIAA1755, CSF2RB, PRR36, ASAH2, PEG10, ZNF512B, ASPA, ENPP3, SGCE, GPR156, TRANK1, CADM2, GAS2L2, SLC26A3, DEGS2, GRB7, CEBPA,
ILDR2, SOWAHA, OOEP, C1QTNF4, KCNH1, ARMCX3, GC, MYOD1, EXO5, SLC16A6, TERT, RELN, LRATD1, MAGIX, UBD, ADAMTSL3, TIAM1, PRG4, CCER2, PACSIN1, WNT16, DNAI1, GDF15, TRIQK, CD74,
CLDN18, ADGRL3, MAP3K15, SLC7A9, KL, ACSF2, FBP1, FMO1, VWA3A, RASSF6, MGLL, SLCO2A1, NR1H4, C4BPA, SLC2A14, VIPR2, SLC35D2, TMEM171, TINAG, NAALADL1, P4HTM, LSR, PAX6, WSCD1, ANGPTL2,
ENPEP, PARM1, SLC22A3, PROC, CHN2, IGFBP1, NME5, HTRA3, EPB41L4A, RALGPS1, TGFB1I1, SLC2A3, CAP2, RAMP2, PTP4A3, MAPK8IP2, ADAM12, DPEP1, COL16A1, VIL1, CTSW, CHST13, DECR1, HOXB6, NHSL2,
CCDC152, SLC12A7, PABPC5, IL15RA, FBXO41, FBLN2, PLAAT1, CPE, GRIN2D, BAIAP2L2, UBAP1L, CCDC24, ZNF185, SLC17A2, CLDN6, AGR3, EPM2A, CAVIN4, THBD, SLC29A4, LRRC63, PIGR, EGFL8, ZFP30, TMEM174,
IRF4, CHD5, CWH43, TBX3, HSD17B2, F2RL1, ANKRD34B, MST1R, GSTM3, OTOR, KCNJ16, SLC35G2, RGN, PKNOX2, CHRNA3, ITIH2, UMODL1, SLC38A3
